mdl-1 (Mad-like protein 1) (part 1 of 2)
Caenorhabditis elegans, GTRD 18.06

Method: at least one ChIP-seq meta-cluster of the factor in the promoter, -1000 to +100 bp from the transcription start site

Bound genes (3580):
21ur-10002, 21ur-10044, 21ur-10079, 21ur-10111, 21ur-10121, 21ur-10250, 21ur-10270, 21ur-10289, 21ur-10291, 21ur-10338, 21ur-1041, 21ur-10411, 21ur-10433, 21ur-10456, 21ur-10524, 21ur-10547, 21ur-10581, 21ur-10710, 21ur-10734, 21ur-10851, 21ur-1087, 21ur-10890, 21ur-10901, 21ur-10927, 21ur-11063,
21ur-11069, 21ur-11083, 21ur-11090, 21ur-1113, 21ur-11151, 21ur-11152, 21ur-11157, 21ur-11187, 21ur-11261, 21ur-11345, 21ur-11359, 21ur-11384, 21ur-11392, 21ur-11395, 21ur-11396, 21ur-11431, 21ur-11432, 21ur-11559, 21ur-11572, 21ur-11604, 21ur-11680, 21ur-11705, 21ur-11734, 21ur-11780, 21ur-11836,
21ur-11937, 21ur-12080, 21ur-12086, 21ur-12090, 21ur-12119, 21ur-12120, 21ur-12138, 21ur-12264, 21ur-12279, 21ur-12294, 21ur-12311, 21ur-12400, 21ur-12422, 21ur-12485, 21ur-12496, 21ur-12499, 21ur-1261, 21ur-12668, 21ur-12729, 21ur-12740, 21ur-12748, 21ur-12756, 21ur-12798, 21ur-12807, 21ur-12859,
21ur-12911, 21ur-12945, 21ur-12950, 21ur-12998, 21ur-13, 21ur-13200, 21ur-13241, 21ur-13256, 21ur-13318, 21ur-13331, 21ur-13371, 21ur-13385, 21ur-13399, 21ur-13424, 21ur-13550, 21ur-1357, 21ur-13576, 21ur-13577, 21ur-1359, 21ur-13616, 21ur-13651, 21ur-13723, 21ur-13751, 21ur-138, 21ur-13802,
21ur-13946, 21ur-13979, 21ur-14023, 21ur-14027, 21ur-14129, 21ur-14191, 21ur-14207, 21ur-14251, 21ur-14279, 21ur-14295, 21ur-14312, 21ur-14317, 21ur-14318, 21ur-14482, 21ur-14492, 21ur-14513, 21ur-14537, 21ur-14557, 21ur-14590, 21ur-14662, 21ur-14678, 21ur-14704, 21ur-14718, 21ur-14757, 21ur-14806,
21ur-14855, 21ur-14870, 21ur-14944, 21ur-15008, 21ur-15024, 21ur-15028, 21ur-15062, 21ur-15064, 21ur-15099, 21ur-15210, 21ur-15257, 21ur-15293, 21ur-15419, 21ur-15522, 21ur-15640, 21ur-15670, 21ur-15674, 21ur-1572, 21ur-1581, 21ur-1645, 21ur-1655, 21ur-168, 21ur-1681, 21ur-1784, 21ur-1815,
21ur-1867, 21ur-1880, 21ur-1888, 21ur-189, 21ur-1908, 21ur-192, 21ur-1984, 21ur-2031, 21ur-206, 21ur-2132, 21ur-2138, 21ur-220, 21ur-2216, 21ur-2239, 21ur-2296, 21ur-2361, 21ur-2369, 21ur-2403, 21ur-2427, 21ur-2459, 21ur-2462, 21ur-2469, 21ur-2485, 21ur-2513, 21ur-2599,
21ur-2635, 21ur-2771, 21ur-2786, 21ur-2834, 21ur-2841, 21ur-3019, 21ur-3045, 21ur-3132, 21ur-3147, 21ur-3150, 21ur-3210, 21ur-3265, 21ur-3341, 21ur-3359, 21ur-3369, 21ur-3479, 21ur-3500, 21ur-3510, 21ur-3542, 21ur-356, 21ur-3625, 21ur-3718, 21ur-3741, 21ur-3758, 21ur-3824,
21ur-3838, 21ur-3901, 21ur-3962, 21ur-3995, 21ur-409, 21ur-4109, 21ur-4138, 21ur-4180, 21ur-4225, 21ur-434, 21ur-4440, 21ur-4553, 21ur-4564, 21ur-4612, 21ur-4615, 21ur-4621, 21ur-4752, 21ur-4843, 21ur-4887, 21ur-4971, 21ur-4977, 21ur-5, 21ur-5026, 21ur-5035, 21ur-5114,
21ur-5152, 21ur-5229, 21ur-5237, 21ur-5251, 21ur-5252, 21ur-5389, 21ur-5550, 21ur-5629, 21ur-573, 21ur-5791, 21ur-5867, 21ur-5888, 21ur-592, 21ur-6072, 21ur-6081, 21ur-6138, 21ur-62, 21ur-6253, 21ur-6356, 21ur-6379, 21ur-6396, 21ur-6404, 21ur-6499, 21ur-6533, 21ur-6544,
21ur-6581, 21ur-6602, 21ur-6618, 21ur-6650, 21ur-6681, 21ur-6692, 21ur-6715, 21ur-673, 21ur-6736, 21ur-6749, 21ur-6829, 21ur-6860, 21ur-6891, 21ur-7143, 21ur-7157, 21ur-7216, 21ur-7280, 21ur-7288, 21ur-7304, 21ur-7318, 21ur-7330, 21ur-7600, 21ur-763, 21ur-7683, 21ur-7722,
21ur-7725, 21ur-7749, 21ur-7810, 21ur-7899, 21ur-7907, 21ur-7910, 21ur-7962, 21ur-8002, 21ur-8056, 21ur-8058, 21ur-8108, 21ur-8200, 21ur-8209, 21ur-8258, 21ur-8297, 21ur-844, 21ur-8450, 21ur-8477, 21ur-8481, 21ur-8482, 21ur-8564, 21ur-8587, 21ur-8602, 21ur-863, 21ur-865,
21ur-8655, 21ur-8662, 21ur-8679, 21ur-8702, 21ur-8766, 21ur-8796, 21ur-8832, 21ur-8837, 21ur-8851, 21ur-8859, 21ur-8870, 21ur-8889, 21ur-8907, 21ur-8961, 21ur-9015, 21ur-9115, 21ur-9164, 21ur-926, 21ur-9277, 21ur-9319, 21ur-941, 21ur-944, 21ur-9475, 21ur-9533, 21ur-9628,
21ur-9639, 21ur-9650, 21ur-9682, 21ur-9766, 21ur-982, 21ur-9930, 2RSSE.4, aagr-1, aagr-2, aak-2, aakb-1, aakb-2, aakg-4, aakg-5, aars-1, aat-3, abcf-2, abhd-3.2, acdh-9, acer-1, acin-1, acl-1, acl-6, aco-2, acox-1.1,
acr-12, acs-1, acs-11, acs-13, acs-17, acs-19, acs-2, acs-4, acs-7, act-1, act-2, act-4, act-5, acy-1, acy-3, adbp-2, adh-1, adh-5, adm-2, adt-2, aex-3, aex-4, agl-1, agt-2, AH9.7,
aha-1, ahcy-1, ain-1, aip-1, aipl-1, aka-1, akap-1, akap-17A, akir-1, akt-2, alg-2, alg-5, algn-14, algn-5, alh-1, alh-13, alh-3, alh-6, alh-8, allo-1, amt-4, anr-20, anr-43, anr-45, ant-1.1,
ant-1.2, apa-2, apb-1, app-1, aps-1, aps-2, apt-9, aqp-1, aqp-2, aqp-9, arf-1, arf-5, argn-1, ari-1.1, arid-1, arrd-18, arrd-19, arrd-20, arrd-21, arrd-22, asah-1, asb-2, asd-1, ash-2, asna-2,
atad-3, atat-2, atf-2, atf-4, atf-6, atf-7, atfs-1, atg-13, atg-16.1, atg-18, atg-2, atg-3, atg-9, atgl-1, athp-1, atm-1, atp-1, atp-2, atp-3, atp-5, attf-2, attf-3, atx-2, azin-1, B0041.8,
B0041.9, B0205.9, B0250.15, B0250.19, B0250.5, B0261.8, B0272.3, B0273.1, B0280.21, B0280.22, B0303.7, B0334.12, B0336.12, B0348.10, B0350.68, B0350.73, B0350.78, B0350.82, B0350.t1, B0361.13, B0361.9, B0379.10, B0379.11, B0379.13, B0393.10,
B0393.12, B0395.3, B0410.3, B0412.6, B0412.7, B0432.10, B0491.9, B0495.18, B0495.21, B0507.3, B0511.17, B0513.4, B0546.4, B0564.2, bag-1, bath-36, bath-42, bath-44, bbln-1, bca-1, bcat-1, bcmo-2, bed-1, best-1, bet-2,
bigr-1, bir-1, bltp-3B, bmy-1, bop-1, brc-1, brp-1, btbd-10, btf-1, bus-6, C01C4.5, C01G6.13, C02B10.3, C02B10.71, C02B10.72, C02B4.13, C02B4.3, C02B4.8, C02B4.t1, C02B4.t2, C02C6.7, C02D5.2, C02F12.t1, C02F4.11, C02F4.9,
C02F5.15, C03A3.2, C03A3.7, C03A3.8, C03A3.t1, C03B1.13, C03B1.16, C03H12.1, C04A11.5, C04A11.t1, C04A2.11, C04A2.16, C04A2.t1, C04C11.8, C04D8.4, C04E7.t1, C04G6.2, C05B10.19, C05C10.3, C05D11.13, C05D2.13, C05E11.9, C05E4.16, C05G5.1, C05G5.7,
C06A1.9, C06A5.3, C06A6.14, C06A6.2, C06B3.6, C06B3.7, C06B8.7, C06E1.13, C06E4.4, C06E4.6, C06G1.t1, C07A12.19, C07A9.14, C07A9.15, C07A9.9, C07B5.8, C07D8.6, C07E3.15, C07H6.16, C07H6.2, C08B11.13, C08D8.3, C08D8.6, C08E8.12, C08F8.13,
C08F8.9, C09B7.2, C09E7.7, C09G1.6, C09G9.1, C09H10.11, C09H10.13, C09H10.5, C10F3.15, C10F3.16, C10G8.9, C11D2.4, C12C8.5, C12C8.8, C12C8.t3, C12C8.t5, C12D8.25, C14A11.2, C14A11.5, C14A11.6, C14A11.9, C14B1.2, C14B1.3, C14B9.10, C14B9.14,
C14B9.t1, C14F11.14, C14F5.10, C14F5.11, C15C6.3, C15C7.12, C15F1.15, C15H11.11, C15H7.10, C15H9.2, C16A3.11, C16A3.14, C16B8.3, C16B8.t1, C16B8.t2, C16B8.t3, C16C2.7, C16D9.10, C16D9.11, C16D9.13, C16H3.3, C16H3.6, C16H3.t1, C17C3.1, C17C3.22,
C17C3.23, C17F4.7, C17G1.9, C17G10.14, C17H12.2, C17H12.31, C17H12.32, C17H12.35, C18A11.13, C18A11.t1, C18A11.t2, C18A3.12, C18A3.14, C18B12.4, C18B12.9, C18B2.4, C18D11.3, C18E9.5, C18F10.7, C18F3.11, C23G10.11, C23H4.10, C23H4.11, C23H4.6, C24F3.2,
C24F3.7, C24G6.10, C24G6.12, C24H10.2, C24H11.13, C24H11.2, C24H11.t1, C24H12.4, C25A1.15, C25A1.16, C25A11.2, C25F6.1, C25F6.10, C25F6.12, C25F6.15, C26B2.12, C26B2.7, C26B9.1, C26B9.2, C26B9.3, C26B9.9, C26C6.12, C26C6.13, C26C6.14, C26D10.4,
C26E6.16, C26F1.13, C26F1.14, C26F1.3, C27C12.1, C27C12.4, C27D6.14, C27D8.3, C27F2.9, C27H5.9, C27H6.5, C28G1.2, C28G1.8, C28G1.9, C28G1.t1, C29F3.7, C30C11.14, C30E1.9, C30E1.t1, C30F12.4, C30G12.9, C30G4.4, C31E10.5, C31E10.6, C31H5.4,
C32A3.5, C32D5.11, C32F10.8, C33A11.2, C33A12.19, C33A12.3, C33A12.4, C33C12.1, C33G3.12, C33G3.t2, C34B4.11, C34B4.2, C34C12.2, C34C12.8, C34D1.14, C34D1.7, C34D10.1, C34D10.4, C34E10.10, C34F11.10, C34F6.18, C34F6.7, C34G6.13, C34H4.1, C35B8.3,
C35B8.6, C35E7.4, C35E7.t1, C36A4.12, C36E6.2, C36E8.11, C37A2.8, C37A2.t1, C37C3.16, C37C3.2, C37C3.9, C37H5.13, C37H5.15, C37H5.16, C37H5.5, C39E6.12, C39E9.17, C39E9.8, C39F7.5, C39F7.7, C40H1.7, C40H5.13, C40H5.t1, C41C4.14, C41D11.3,
C41G11.15, C41G11.18, C41G11.20, C42D4.13, C42D4.17, C42D4.18, C42D8.14, C42D8.t1, C43G2.30, C43G2.t1, C44C10.11, C45E1.6, C45E1.9, C46C11.5, C46C2.12, C46C2.2, C46C2.8, C47E8.4, C48E7.1, C49C3.15, C49F5.12, C49F5.9, C49F8.10, C49F8.11, C49G9.2,
C50B6.9, C51E3.10, C51E3.12, C51F7.3, C51F7.4, C52B9.16, C52B9.4, C52E2.2, C52E4.14, C52E4.17, C52E4.8, C52G5.t1, C53B7.8, C53C7.t1, C53C7.t2, C54D2.14, C54E4.10, C54E4.5, C54G4.16, C54G7.11, C54G7.16, C54H2.10, C55A6.1, C55A6.10, C56C10.15,
C56E10.3, C56E10.5, C56G2.18, C56G2.21, cab-1, cah-3, cal-5, calf-1, calu-1, cap-2, cash-1, cav-2, cbl-1, cbp-1, cbpl-1, CC8.2, ccar-1, ccch-1, cccp-1, ccdc-12, cct-1, cct-7, cct-8, ccz-1, cdap-2,
cdc-14, cdc-48.1, cdc-6, cdd-1, cdgs-1, cdk-11.2, cdk-2, cdk-5, cdk-7, cdk-9, cdo-1, cdr-6, cebp-1, cec-5, ced-5, ced-9, ceh-38, ceh-39, ceh-99, cept-1, cept-2, cert-1, cest-24, cfim-1, cgh-1,
chaf-2, chd-7, che-10, chup-1, ciao-1, cisd-1, citk-1, ckb-4, ckc-1, cku-80, clec-104, clec-126, clec-150, clec-72, clic-1, clip-1, cln-3.3, clpp-1, cls-2, clsp-1, clu-1, cmk-1, cmtr-1, cnb-1, cnk-1,
cnnm-2, cnp-3, cnt-1, coa-3, coa-7, coel-1, cogc-2, col-117, col-149, col-160, col-166, col-185, col-2, col-3, col-38, col-71, col-72, copb-2, copg-1, copz-1, coq-3, cox-10, cox-14, cox-4, cox-5A,
cox-5B, cox-6A, cox-6B, cox-6C, cpf-2, cpg-3, cpi-2, cpna-5, cpr-1, cpr-3, cpr-4, cpr-9, cpsf-1, cpt-2, cpt-4, cpz-2, crh-1, crh-2, cri-1, crt-1, csb-1, csc-1, cTel55X.1, ctf-4, cts-1,
cul-3, cup-14, cup-2, cwf-19L2, cyb-1, cyc-1, cyc-2.1, cyd-1, cye-1, cyn-3, cyn-4, cyn-5, cyn-7, cyn-8, cyp-13A1, cyp-13A5, cyp-13A8, cyp-29A2, cyp-33C6, cyp-33C7, cyp-33C9, cyp-37B1, cytb-5.1, czw-1, D1005.10,
D1005.2, D1005.4, D1046.11, D1046.16, D1046.6, D1046.t1, D1053.2, D1054.18, D1054.23, D1086.8, D2005.4, D2021.5, D2021.6, D2023.1, D2023.12, D2023.17, D2024.15, D2030.2, D2092.13, dad-1, daf-1, daf-15, daf-16, daf-19, daf-22,
daf-3, dap-1, dbd-10, dbt-1, dcn-1, dcs-1, dct-16, ddo-2, ddp-1, ddx-15, ddx-17, dgat-2, dgk-2, DH11.2, dhc-1, dhhc-14, dhhc-9, dhp-1, dhs-13, dhs-18, dhs-25, dhs-28, dhs-30, dif-1, din-1,
dkc-1, DL2.1, DL2.2, dlc-1, dld-1, dlk-1, dna-2, dnbp-1, dnc-1, dnj-12, dnj-13, dnj-14, dnj-19, dnj-20, dnj-22, dnj-28, dnj-5, dnj-9, dnsn-1, dot-1.1, dpm-3, dpsm-1, dpy-10, dpy-22, dpy-23,
dpy-27, dpyd-1, drap-1, drr-2, dus-2, duxl-1, dvc-1, dyn-1, E01A2.9, E01B7.2, E01G4.3, E01H11.t1, E02D9.1, E03E2.t1, E04F6.6, ears-2, eas-1, eat-16, eat-17, ech-1.2, ech-2, ecps-1, edc-4, eef-1A.1, eef-1A.2,
eef-1B.1, eef-1B.2, eef-1G, eef-2, eel-1, eelo-2, efl-1, EGAP1.1, egg-5, egl-21, egl-3, egl-30, egl-4, egl-9, eif-2Bepsilon, eif-2Bgamma, eif-3.B, eif-3.C, eif-3.E, eif-3.H, ekl-4, ekl-5, elb-1, elo-2, elof-1,
emb-1, endu-2, enee-1, enol-1, enpl-1, ent-2, enu-3.1, eor-2, epc-1, epg-4, epg-5, epg-6, epg-7, epg-8, epic-1, epn-1, erfa-3, ergi-3, erp-44.1, etr-1, ets-4, evl-14, exc-15, F01D4.5, F01D5.12,
F01D5.14, F01E11.12, F01G12.15, F01G12.t1, F01G4.6, F02C12.1, F02C12.3, F02D10.11, F02D10.12, F02D10.t2, F02E9.5, F02E9.7, F07A11.10, F07A11.15, F07A11.5, F07A11.9, F07C3.14, F07F6.8, F07H5.4, F07H5.5, F08B6.6, F08F3.12, F08F3.4, F08F3.8, F08G12.3,
F08G2.10, F08G2.13, F08G2.4, F08G2.5, F08G5.14, F08G5.17, F09A5.11, F09A5.3, F09B9.8, F09C3.8, F09C8.1, F09C8.2, F09E10.10, F09E10.14, F09E5.11, F09E5.18, F09E5.22, F09E5.3, F09E5.9, F09F7.5, F09F7.6, F09G2.14, F09G2.2, F10C1.16, F10C1.t1,
F10D7.5, F10E7.12, F10G7.10, F11A10.9, F11A6.15, F11A6.3, F11C1.12, F11C1.13, F11C7.9, F11E6.21, F12A10.1, F12D9.t2, F12F6.13, F12F6.14, F13A7.11, F13A7.14, F13B12.1, F13C5.1, F13C5.2, F13D11.11, F13D11.13, F13D11.14, F13D11.9, F13D12.10, F13D12.11,
F13G11.145, F13G3.10, F13H10.3, F13H6.15, F13H6.18, F13H6.22, F13H6.25, F13H6.27, F13H6.6, F13H8.2, F14B4.4, F14B4.t1, F14B4.t2, F14B8.6, F14B8.t1, F14D12.10, F14D12.11, F14F7.6, F14F7.t1, F15B9.10, F15B9.14, F15B9.t1, F15E6.3, F15G9.8, F15G9.t1,
F15G9.t2, F16A11.13, F16A11.5, F16A11.7, F16B12.6, F16B4.4, F16G10.6, F17C11.12, F17C11.15, F17C11.21, F17C11.24, F17C11.4, F17C8.10, F17C8.3, F17E5.2, F17H10.1, F17H10.2, F17H10.8, F17H10.t1, F18E3.11, F18E3.13, F18G5.6, F18H3.4, F18H3.7, F19B10.1,
F19B6.1, F19C6.11, F19C6.2, F19C6.9, F19H6.t1, F20D1.13, F20D1.15, F20D1.3, F20D12.10, F20D12.12, F20H11.4, F21C10.10, F21C10.3, F21C3.t1, F21D12.3, F21D5.7, F21F12.2, F21F3.6, F21F3.7, F22B5.12, F22B7.9, F22B7.t4, F22D3.4, F22D3.7, F22E12.10,
F22E12.9, F22F1.3, F22F1.5, F22F1.6, F22F1.9, F22F1.t5, F22F1.t6, F22F7.7, F23A7.t1, F25B4.3, F25B4.4, F25B4.7, F25B5.3, F25B5.6, F25D1.11, F25D7.11, F25D7.9, F25E5.1, F25E5.8, F25F6.3, F25F6.4, F25F6.t1, F25F6.t2, F25H2.15, F25H2.4,
F25H8.22, F25H8.25, F25H9.7, F26A3.4, F26D11.1, F26E4.14, F26E4.16, F26F12.11, F26F12.15, F26F12.3, F26F2.7, F26F4.14, F27C1.17, F27C1.2, F28C10.3, F28D1.13, F28E10.11, F28F5.11, F28F5.6, F28F8.12, F28F8.t3, F29A7.4, F29B9.11, F29C4.12, F29C4.9,
F29C4.t1, F29F11.13, F29F11.15, F29F11.21, F29F11.7, F29G9.10, F30H5.4, F31A3.3, F31A3.7, F31B12.3, F31B12.6, F31B12.t1, F31C3.6, F31E8.12, F31E8.13, F31E8.17, F31E8.20, F31E8.8, F31F7.1, F31F7.5, F31F7.6, F32A11.1, F32A6.11, F32B4.12, F32B4.5,
F32B4.t1, F32B5.6, F32D1.3, F32D8.13, F32D8.3, F32H5.1, F32H5.3, F33A8.11, F33C8.7, F33C8.8, F33C8.9, F33H2.3, F34H10.6, F34H10.8, F35A5.8, F35B12.10, F35B12.12, F35B12.13, F35B12.17, F35D11.4, F35F10.1, F35F11.4, F35H12.1, F35H8.2, F36A2.7,
F36A2.9, F36D4.11, F36D4.5, F36G3.3, F36H1.13, F37A4.10, F37A8.5, F37A8.7, F37C4.5, F37F2.2, F37F2.4, F37H8.8, F38A1.8, F38B7.15, F38B7.16, F38B7.3, F38E11.10, F38E11.21, F38E11.25, F38E11.9, F38E9.8, F38G1.t2, F39B2.14, F39D8.3, F39G3.3,
F40B5.2, F40F11.3, F40F11.5, F40F11.6, F40F12.9, F40F4.7, F40F9.14, F40F9.15, F40H3.15, F41A4.3, F41A4.t1, F41B4.3, F41D9.t3, F41E6.15, F41E6.5, F41H10.4, F42A10.7, F42A9.11, F42C5.13, F42C5.14, F42C5.16, F42D1.11, F42D1.13, F42D1.5, F42D1.7,
F42D1.8, F42D1.t1, F42F12.14, F42F12.t1, F42G4.5, F42G4.9, F42G8.16, F43C11.7, F43G6.8, F43H9.4, F44A2.10, F44A2.t1, F44A6.4, F44A6.5, F44D12.17, F44E5.14, F44E5.4, F44E5.5, F44E7.13, F44E7.17, F44E7.4, F44E7.5, F44E7.9, F44E8.43, F44E8.44,
F45D3.10, F45D3.11, F45D3.12, F45D3.4, F45E1.4, F45F2.10, F45H7.14, F45H7.8, F45H7.9, F45H7.t1, F46A9.10, F46B6.15, F46C5.10, F46E10.14, F46E10.15, F46E10.3, F46F11.8, F46F2.10, F46F2.12, F46F2.9, F46G11.19, F46G11.t1, F46G11.t2, F46H5.2, F46H6.11,
F47B10.10, F47B10.11, F47B7.11, F47B7.15, F47B7.16, F47B8.17, F47B8.3, F47B8.4, F47B8.8, F47C8.2, F47C8.4, F47D12.9, F47F6.13, F47F6.15, F47G4.11, F47G4.12, F47G4.13, F47G4.9, F47G6.t1, F47H4.2, F48A11.4, F48C1.12, F48C1.3, F48C11.5, F48C11.6,
F48E3.11, F48F7.5, F48F7.6, F48G7.10, F48G7.4, F49B2.8, F49C12.7, F49D11.12, F49D11.t1, F49D11.t2, F52B5.9, F52D10.12, F52D10.7, F52D10.9, F52E1.15, F52E1.16, F52E1.5, F52E10.8, F52H2.10, F52H2.14, F52H2.t1, F52H2.t2, F53A2.9, F53C11.4, F53C11.5,
F53C3.1, F53C3.6, F53E10.1, F53F10.7, F53F8.10, F53F8.5, F53G12.12, F53G12.16, F53H2.3, F53H4.4, F53H4.6, F54A3.10, F54C4.4, F54C9.12, F54C9.14, F54C9.16, F54C9.17, F54D10.5, F54D5.22, F54D5.7, F54D5.9, F54D8.7, F54E4.11, F54E4.14, F54E4.17,
F54E7.10, F54E7.11, F54F2.13, F54H12.9, F54H5.10, F54H5.12, F55A11.1, F55A11.10, F55A11.11, F55A11.13, F55B12.10, F55C10.8, F55C12.10, F55C5.13, F55D10.4, F55D10.7, F55D12.1, F55F3.9, F55H12.7, F56A12.8, F56A8.10, F56C11.3, F56C3.t1, F56C9.10, F56F10.10,
F56F3.10, F56F3.11, F56H9.2, F57A10.2, F57A8.1, F57B10.17, F57B7.9, F57F5.7, F57F5.t1, F57G12.1, F57G12.6, F57G8.13, F57G8.t3, F57H12.10, F58A3.6, F58A6.1, F58A6.12, F58B3.6, F58B4.5, F58D5.5, F58D5.t1, F58G1.11, F59B1.8, F59B10.4, F59B10.7,
F59C12.10, F59C12.11, F59C12.7, F59C12.9, F59C12.t2, F59C12.t3, F59C6.15, F59C6.18, F59C6.19, F59E12.14, F59F5.10, F59F5.9, F59G1.11, F59G1.4, fah-1, fahd-1, famh-136, farl-11, fat-3, fat-4, fau-1, fbxa-134, fbxa-146, fbxa-222, fbxa-24,
fbxa-25, fbxa-3, fbxa-33, fbxa-72, fbxa-90, fbxb-58, fbxb-85, fbxc-19, fbxc-23, fbxl-2, fce-2, fcho-1, fdx-2, fib-1, fic-1, fipr-17, fipr-21, fkb-1, fkh-7, fkh-9, flcn-1, flwr-1, fmo-2, fmo-4, fmo-5,
frg-1, frm-10, ftt-2, fum-1, fust-1, gap-3, gba-1, gbf-1, gbh-1, gcc-1, gclm-1, gcn-1, gcst-1, gcy-11, gcy-33, gda-1, gdh-1, gfat-1, gfi-3, ghi-1, gid-1, gid-8, gldi-2, gldi-4, gldi-8,
glit-1, gln-3, glr-3, glr-8, gly-12, gmap-1, gmeb-1, gmps-1, gob-1, got-1.2, gpa-1, gpa-7, gpap-1, gpb-2, gpc-2, gpcp-1, gpd-2, gpdh-1, gpr-158, gpx-5, grk-1, grld-1, gsa-1, gst-1, gst-13,
gst-20, gst-27, gst-33, gst-42, gst-44, gst-5, gst-7, gstk-1, gstk-2, gsy-1, gta-1, gtap-2, gtbp-1, gtsf-1, H01A20.3, H01A20.4, H01M10.1, H05G16.2, H06A10.3, H06A10.t1, H06I04.8, H06I04.9, H08J11.11, H08J11.13, H08J11.t3,
H08J11.t4, H08J11.t5, H09I01.2, H10D18.1, H10E21.1, H14A12.8, H18N23.2, H21P03.7, H21P03.8, H21P03.9, H35B03.2, H36L18.5, H36N01.1, H36N01.4, H37A05.6, H40L08.2, H40L08.6, H41C03.3, hadb-1, haf-3, har-1, hars-1, hat-1, hda-6, hecd-1
